Gene list: 17325667-Table1a
Species: Homo sapiens
Database: Harmonizome dataset GeneSigDB Published Gene Signatures
Study: PMID:17325667
Link: http://genesigdb.org/genesigdb/signaturedetail.jsp?signatureId=17325667-Table1a
Set type: PubMedID
Association: gene-PubMedID associations by PubMedID of publication reporting gene signature
Measurement: association by data aggregation

Genes (17):
CYTL1, PLK2, SCN3A, CXCL14, SLC1A1, NNMT, DKK3, GREM1, HSD17B2, PDGFC, CRIM1, ALDH1A1, AXL, KYNU, SERPINE2, MYO10, BAMBI
